Organism: Homo sapiens
Source: UniBind robust binding sites (part 1 of 3)
Method: ChIP-seq peaks with a well-placed motif match, within 1000 bases of a transcription start site; from most of the collection's experiments

Genes with a site, most supported first (6724):
AL357140.4, ENSG00000278480, HSPB7, ZPLD2P, SESN2, SYNC, AL442071.2, MAST2, ENSG00000225762, TMEM59, ENSG00000260971, IL23R, AC117944.1, TMED5, CCDC18, BCAR3, RNU4-75P, MYBPHL, SORT1, RAP1A, GBA1, COPA, NCSTN, RGS5, NUF2,
LOC127814295, STYXL2, F5, KIFAP3, C1orf105, ENSG00000229747, KIF14, MROH3P, TMEM9, PPP1R12B, RABIF, LINC02608, PPP2R5A, NET1, CACNB2, SKIDA1, ENSG00000277563, LOC102724323, NCOA4, C10orf53, SLC25A16, MSS51, PPP3CB, PPP3CB-AS1, KAT6B,
SFRP5, SLC25A28, MOB2, Y_RNA, BBOX1, ATG13, HARBI1, TMEM138, CYB561A3, TMEM223, MIR6514, CCDC85B, NPAS4, ENSG00000254883, ENSG00000255430, CRYAB, CEP164, AP000892.1, ENSG00000229386, ENSG00000290695, ENSG00000151067, USP5, ENSG00000277705, CREBL2, H4C16,
SOX5, FAR2-AS1, RAPGEF3, SLC48A1, KANSL2, XPOT, LINC01479, MGAT4C, AC084364.3, CORO1C, AC007570.1, AC008125.1, AC125603.1, SPPL3, ENSG00000286493, AC145423.3, SACS, COG3, ENSG00000237054, FITM1, RNU6-398P, ESR2, AL161756.1, CIPC, ENSG00000259164,
LPCAT4, LOC105370769, MEIS2, AC009558.1, ENSG00000259572, PARP16, SNORA24B, MAP2K5, GREP1, LINC01567, ENSG00000198106, ENSG00000289029, ALDOA, AC093512.1, MYLK3, CFAP20, ENSG00000260927, ATP6V0D1, ATP6V0D1-DT, TSNAXIP1, RANBP10, SNORD71, DHX38, TXNL4B, BCAR1,
AC027279.2, CMIP, RNU6-430P, ENSG00000272911, EFNB3, CHD3, PEMT, SLC6A4, AC011840.2, UNC45B, ACOX1, TEN1, TEN1-CDK3, ARHGAP28, ENSG00000266441, RNF138, ENSG00000265008, SIGLEC15, ALPK2-AS1, ALPK2, AC091576.1, MC4R, UQCR11, ENSG00000267059, RPL36,
ZNF254, SIRT2, NFKBIB, CIC, AP2A1, ENSG00000289950, TMEM86B, ALLC, LINC01822, HNRNPLL, SLC8A1, LOC101929667, ENSG00000235035, REEP1, SMYD1, MRPS9-AS1, NOSTRIN, UBE2V1P6, AC017048.2, CCDC141, HIBCH, AC009955.2, WDFY1, ENSG00000286239, AC009410.1,
KLHL30, TMEM230, SEL1L2, MACROD2, ENSG00000279322, PYGB, AL121772.2, AL391097.3, RBM38, ENSG00000218018, AP001596.1, AP000248.1, SYNJ1, PAXBP1-AS1, RCAN1, ENSG00000288711, MORC3, AP000692.2, VPS26C, AP001412.1, BX322557.2, MICAL3, SULT4A1, AC034187.1, AZI2,
ZCWPW2, ENSG00000283563, ENSG00000291315, SMARCC1, CHDH, IL17RB, ARHGEF3, IL17RD, PRICKLE2-AS3, FOXP1, AC134508.2, PDZRN3, ARHGAP31, PPP2R3A, MSL2, MRPL42P6, SSR3, LINC00880, SCHIP1, LINC02015, LINC02069, HRGP2, ZFYVE28, CFAP99, ENSG00000249522,
TADA2B, CFAP184, EPHA5, EPHA5-AS1, PARM1-AS1, G3BP2, ETFDH, C4orf46, MARCHF6-DT, LOC124901220, SSBP2, LOC124901020, ENSG00000250049, AC099509.2, ENSG00000272523, ENSG00000289260, IL9, CAMK2A, ENSG00000279821, MYLK4, H4C1, PPP1R11, HCG27, AL662844.4, APOM,
BAG6, APOBEC2, TFEB, ENSG00000220614, CLIC5, RPL7AP35, TRDN-AS1, TRDN, HINT3, ENSG00000217557, CRPPA, AC004691.1, PDE1C, AC004870.4, TNS3, PHTF2, RPL13AP17, AC006043.1, SEMA3A, AKAP9, ENSG00000231210, ENSG00000004866, SLC35B4, KCNH2, NOS3,
LINC01003, ENSG00000289461, AC131254.2, EIF4EBP1, TRIM55, SULF1, CA1, FLJ46284, DPY19L4, AP001330.1, DERL1, FER1L6-AS1, CYRIB, ENSG00000253720, ENSG00000233367, AL442638.1, AL591222.1, EXOSC3, RNU7-124P, ENSG00000288771, LINC01613, ZBTB43, ENSG00000236658, ENSG00000288727, TBC1D25,
ENSG00000225046, MAMLD1, GAB3, ACAP3, PUSL1, TP73-AS2, KIF1B, ENSG00000158747, MICOS10, MICOS10-DT, ENSG00000270136, PDIK1L, PHACTR4, MATN1-AS1, SNRNP40, ZCCHC17, PSMB2, ENSG00000233674, CDKN2C, FAF1, ENSG00000226938, PATJ, ENSG00000271200, FUBP1, ODF2L,
MIR553, CDK4P1, RASAL2, RO60, UCHL5, ENSG00000236439, NVL, OBSCN, LOC101927401, ENSG00000289377, ADH5P3, SH3BP5L, MIR3124, FBH1, ACBD5, KIF5B, ENSG00000237590, MYPN, LRRC20, TMEM254, ENSG00000230091, AL136982.2, ACTA2, HECTD2-AS1, CEP55,
FRA10AC1, PDLIM1, SORBS1, Metazoa_SRP, MIR4685, ENSG00000260475, CHUK, ENSG00000227492, GRK5, ENSG00000228485, AL731577.1, OR51H1, LINC02682, PLEKHB1, USP35, KCTD21, SYTL2, PICALM, RPS6P17, DDX10, HSPB2, HSPB2-C11orf52, DRC12, KCNJ5-AS1, AC006205.1,
RAD52, AC004803.1, LINC02443, CDCA3, RIMKLB, KRT8, DDIT3, MBD6, AVIL, ENSG00000288941, LOC100420011, LINC02404, CRADD, VEZT, FGD6, ACACB, TBX3, TAOK3, ENSG00000280138, AACS, IFT88, LOC105370103, ENSG00000229715, ENSG00000176124, ENSG00000276089,
ST13P4, ENSG00000235879, GPR183, METTL17, ZNF219, LINC00641, ACIN1, TIMM9, KIAA0586, DAAM1, ENSG00000287913, ENSG00000286884, AC020658.5, RPLP0P10, SQOR, PPCDC, ENSG00000286505, TTLL13, ENSG00000261147, TPSP2, TMEM204, LYRM1, ENSG00000279554, RBBP6, KIFC3,
GABARAPL2, AC025280.1, ZBTB4, ENSG00000181222, AC087501.2, COX10-DT, B9D1, AC124066.1, AC024610.2, CCL3-AS1, GJC1, MYL4, RPL5P33, POLG2, MXRA7, AC005837.4, AP000864.1, VAPA, CEP192, ENSG00000266969, ARK2C, ENSG00000267325, AC064801.1, DAZAP1, ENSG00000252408,
ZNF44, RFX1, AC022098.4, RAB8A, AD000090.1, ZNF566, ZNF566-AS1, GEMIN7, CKM, ZNF134, ZSCAN22, LOC105372480, AC010729.2, NBAS, MPV17, FOSL2, AC074011.1, SPAST, ENSG00000232114, PREPL, CAMKMT, UGP2, ENSG00000289943, AC012307.1, NCKAP5-AS1,
NFE2L2, AC079305.1, AC133106.1, SLC40A1, SCYL2P1, CTDSP1, ENSG00000286143, SPTLC3, ENSG00000230492, GZF1, ASXL1, PREX1, ENSG00000205622, LCA5L, ENSG00000289511, MIR648, GSTT4, TOM1, AL008635.1, SELENOO, TRABD-AS1, SETD5, THUMPD3-AS1, VGLL4, AC022001.2,
EXOG, TRAK1, CCDC13, GNAI2, MYH15, TMPRSS7, EAF2, IQCB1, MBNL1, PPM1L, ENSG00000260572, SLITRK3, PCGF3-AS2, ENSG00000271278, AC096586.1, USO1, CDS1, FAM241A, ANK2, LINC02172, C4orf51, PDGFC, ENSG00000248925, PDCD6, PDCD6-AHRR,
LINC02236, TARS1, ENSG00000249572, MAST4, ARHGEF28, CHD1, LOC100289230, LINC02200, LOC105379130, ENSG00000250891, IK, NDUFA2, MIR3655, NKX2-5, CPEB4, FAF2, GRK6, CANX, SERPINB1, FAM8A1, ENSG00000286885, ENSG00000287404, HLA-F-AS1, ENSG00000273340, HCG22,
LEMD2, PRICKLE4, VEGFA, ENSG00000272476, FIG4, AK9, LINC03014, LINC03015, NUDT1, MRM2, ENSG00000286192, HDAC9, PPP1R35-AS1, PPP1R35, CTB-30L5.1, BCAP29, AC004839.2, HRAT17, MIR6132, RPS2P31, MIR592, ENSG00000233951, PPP1R3B, PRSS51, ENSG00000254002,
ENSG00000253784, LOC124902076, KDM4C, SLC28A3, CKS2, CDC14B, PALM2AKAP2, TRAF1, DMD, ENSG00000188459, EDA, SH2D5, AL663074.1, ARID1A, ENSG00000290006, LOC105376892, LSM10, CCDC30, SLC1A7, TCEANC2, PIGQP1, RPL19P3, NEXN, NEXN-AS1, PKN2-AS1,
PKN2, GTF2B, RBM15, RBM15-AS1, UBAP2L, LTAP1, DAP3, YY1AP1, LMNA, METTL25B, ISG20L2, NTMT2, COP1, RASAL2-AS1, RGS8, RNU6-89P, DUSP10, ENSG00000289057, LINC01132, ENSG00000290683, KLF6, AL355303.1, ENSG00000242147, JMJD1C, CTNNA3,
DDX50, DDIT4, DDIT4-AS1, DNAJB12, ENSG00000272692, ANKRD1, SLIT1-AS1, COX15, CUTC, ENSG00000285932, ENSG00000203497, SHOC2, BBIP1, ABLIM1, GRK5-AS1, MIR4681, RRM1, LOC124902623, TAF10, ZBED5, ZBED5-AS1, RPS13, CSRP3, ENSG00000254456, CELF1,
WDR74, RNU2-2, SF1, ENSG00000269038, VPS51, NEAT1, ENSG00000278144, MALAT1, ENSG00000256681, C11orf65, LOC124900316, AKAP3, NDUFA9, ENSG00000255639, NECAP1, ENSG00000279865, M6PR, APOLD1, RAB5B, SLC16A7, MIRLET7I, LINC01465, MIRLET7IHG, AC048341.2, ENSG00000258128,
DUSP6, BTG1, ENSG00000245904, NUDT4, HCFC2, GLT8D2, KCTD10, PHETA1, SNRPGP18, HSPB8, MPHOSPH9, MTRFR, SBNO1, SBNO1-AS1, MIR8072, ENSG00000277831, CAB39L, DIAPH3, AL445255.1, MIR8073, AJUBA, RN7SL2, AL627171.1, ENSG00000282885, ENSG00000258491,
PSMC6, GMFB, AL139022.2, DPF3, RNU6-835P, AL928654.2, LINC02248, ENSG00000259380, ANKRD63, PLA2G4B, TMEM87A, GANC, EIF3J, EIF3J-DT, TCF12, ENSG00000285253, TCF12-DT, ENSG00000259370, USP3, DNAJA4, RAMAC, ZNF174, ZSCAN32, LINC01569, AC027277.2,
CTF1, STX4, HERPUD1, WWOX, TIMM22, GABARAP, ENSG00000279641, AC005277.2, FLCN, ENSG00000264187, ENSG00000263781, AC023389.1, LOC101929494, ARHGAP23, CWC25, MIR4727, TCAP, KRT15, FAM117A, AC005972.3, DDX5, UNK, MIR4738, SNORD1C, MFSD11,
SRSF2, TGIF1, AFG3L2, AP001198.2, UBE2CP2, DTNA, MAPRE2, NEDD4L, NDUFS7, MRPL54, SIRT6, ANKRD24, NDUFA11, VMAC, ENSG00000267314, ENSG00000267740, ZNF699, EPS15L1, PDE4C, GDF15, AC005381.1, ZNF527, FOSB, PNMA8A, HRC,
MYADM, ZNF548, ENSG00000269533, ZNF530, ZNF154, RPL23AP79, AC010907.2, GACAT3, FSHR, PUS10, PEX13, MDH1, WDPCP, MEIS1-AS2, ZC3H6, ACVR1, PPIG, RAPGEF4, CIRSR, SCRN3, TTN, MIR4437, ENSG00000289389, COQ10B, CLK1,
INO80D, ASIC4, TRIP12, FBXO36, LINC01880, TBC1D20, RIN2, AL121761.1, AL049539.1, CBFA2T2, EPB41L1, ENSG00000232406, JPH2, MIR4756, MIR1-1HG, AP000477.2, ENSG00000232855, GART, SON, TTC3, PIGP, ENSG00000288266, NDUFV3, AC007731.2, CYB5R3,
COLQ, MLH1, EPM2AIP1, GOLGA4, GOLGA4-AS1, ABHD5, RPS27P30, FBXW12, DAG1, SELENOK, ENSG00000289063, WNT5A, ENSG00000241305, AC026341.1, UPK1B, ATP1B3, SERP1, SELENOT, GOLIM4, AC069243.1, OPA1, EEF1A1P23, HTT, HTT-AS, LCORL,
LOC105374428, GABRA4, ATP10D, ENSG00000286294, YTHDC1, ANKRD17, ANKRD17-DT, SYNPO2, CLCN3, SORBS2, RAI14, RICTOR, ENSG00000289196, IL6ST, IL6ST-DT, PLK2, SREK1, LUCAT1, LNPEP, PAM, FBXL17, ENSG00000286503, MCC, LOC102467226, ZNF608,
CDKL3, LARP1, AC008676.1, ATP6V0E1, ENSG00000289493, HNRNPH1, TUBB2A, RNF144B, H3C6, ZKSCAN3, DDR1, ABHD16A, WHR1, DXO, ENSG00000233183, CMTR1, MAD2L1BP, GTPBP2, ELOVL5, KLHL31, RRAGD, TUBE1, FAM229B, RWDD1, ENSG00000289304,
CCN2, LINC01013, BCLAF1, LOC124901408, LINC02941, ENSG00000288714, PPIL4, SYNE1-AS1, AL355297.2, MIR4466, ENSG00000233044, MPC1, ENSG00000261420, TBP, SUN1, RAC1, LINC01450, LINC00957, ENSG00000285596, ENSG00000290758, FASTKD4, SBDSP1, LOC100420647, ELAPOR2, LOC124901813,
CAV1, FLNC, LINC-PINT, PRKAG2, DLC1, MTUS1, LOXL2-AS1, RAB11FIP1, TMEM67, RNF19A, SLEAR, ENSG00000289653, RAD21, RAD21-AS1, ZHX2, AC016405.2, ENSG00000272384, JAK2, BNC2, UBE2R2, DNAJB5, DNAJB5-DT, MIR4289, DNAJC25, DNAJC25-GNG10,
LRRC37A5P, NUP188, DOLK, TBL1X, SMPX, RERE, MTHFR, NPPA, ENSG00000275915, ENSG00000289452, FABP3, MACF1, SMAP2, OMA1, AL035411.3, JUN, ENSG00000290013, HOOK1, TM2D1, PDE4B, SPATA1, GNG5, AC092807.3, C1orf162, MIR4256,
HIPK1, HIPK1-AS1, ENSG00000244619, BOLA1, H2AC20, H2AC21, H2BC21, OTUD7B, ZNF687, ZNF687-AS1, PMVK, AL451085.1, ASH1L, MSTO1, ASH1L-AS1, SLC25A44, PIGM, B4GALT3, POGK, METTL13, MIR3120, MIR214, GS1-204I12.4, ENSG00000232212, GLRX2,
CRB1, DENND1B, NAV1, IPO9, IPO9-AS1, LINC01353, ATP2B4, TMCC2, PLXNA2, AL606537.1, H3-3A, TBCE, LOC124904559, HEATR1, EXO1, ZMYND11, WDR37, LOC124902532, ENSG00000288755, ENSG00000233117, STAM, STAM-DT, LINC02652, NRP1, DEPP1,
ENSG00000289299, ERCC6, ENSG00000289270, CSTF2T, FAM13C, ANK3, KIFBP, VPS26A, BMS1P4-AGAP5, GLUD1P3, BMS1P4, ENSG00000290737, AC010997.3, AL356753.1, TCTN3, LCOR, AL355490.2, MORN4, HPS1, HPS1-AS1, ENSG00000289758, BLOC1S2, LZTS2, ENSG00000166272, STN1,
SLK, ENSG00000289744, LOC102724351, LOC105378482, TCF7L2, RIC8A, PTDSS2, ENSG00000255159, LINC02709, SBF2-AS1, TEAD1, PSMA1, ENSG00000256206, NAV2, ENSG00000270607, ENSG00000171714, KIF18A, METTL15, ENSG00000254489, CAPRIN1, LOC101929918, C1QTNF4, PATL1, COX8A, ENSG00000256100,
FKBP2, LOC114841035, DRAP1, C11orf68, AP006287.2, NDUFV1, NDUFV1-DT, FCHSD2, AP000785.1, EMSY, EMSY-DT, YAP1, SIK2, CFAP68, PAFAH1B2, FXYD6, MIR100HG, ENSG00000289223, VPS26B, NCAPD3, ITFG2, ITFG2-AS1, ENSG00000258325, FERRY3, RAD51AP1,
RNU6-485P, RN7SKP134, AC008250.1, ETNK1, ETNK1-DT, ERGIC2, DENND5B, ENSG00000273015, SLC38A2, PFKM, ASB8, ATF1, ENSG00000258086, AC079313.2, IKZF4, LOC100419700, MSRB3, DYRK2, PHLDA1, NAP1L1, CHPT1, POLR3B, MIR619, USP30, UBE3B,
MVK, MMAB, SPRING1, CLIP1, VPS37B, SNRNP35, MIR5188, ADGRD1, ENSG00000279976, CPAP, STARD13-AS, AL139383.1, ERCC5, LIG4, PCID2, CUL4A, METTL3, NUBPL, ENSG00000257155, RPL36AL, MGAT2, ATG14, LOC100420347, ACTN1, AL392024.1,
AC007686.4, LINC02288, LYSET, MOAP1, ENSG00000259066, BTBD7, UNC79, MIR4506, YY1, ZNF839, TJP1, EHD4-AS1, BLOC1S6, ENSG00000260170, RAB27A, AC018926.2, ICE2, RORA-AS1, LRRC49, NEO1, SCAMP2, FAM219B, IREB2, MEX3B, ENSG00000259695,
Z97653.1, HAGH, FAHD1, TFAP4, ENSG00000288935, EMP2, VPS35L, TNRC6A, SULT1A2, RNF40, CFAP119, AC026462.5, FTO, CYB5B, ENSG00000291265, AP1G1, ATXN1L, KARS1, ENSG00000166848, GSE1, MAP1LC3B, MIR6775, INPP5K, PITPNA-AS1, PRPF8,
AC130343.2, MIR22HG, LOC101927839, SMG6, ZZEF1, CYB5D2, RN7SL774P, EIF4A1, ENSG00000264772, VAMP2, AC135178.4, MYOCD, CDRT4, SNHG29, ENSG00000277108, DRC3, TOM1L2, ENSG00000263709, SSH2, ZNF207, MIR632, LOC105371749, AC090844.2, ODAD4, KAT7,
MKS1, LPO, LOC105371841, CLTC, AC091271.1, MAP3K3, SNORD104, SNHG25, SNORA50C, ENSG00000281311, CEP95, H3-3B, UBALD2, MIR636, ACTG1, AP001178.2, ENOSF1, MYOM1, LOC124904242, RNMT, MIMS1, GATA6-AS1, GATA6, AC018931.1, SMAD7,
SMAD4, TXNL1, AP3D1, HSD11B1L, MICOS13, ILF3, ILF3-DT, ZNF91, C19orf12, ENSG00000289030, ZNF181, PROSER3, ZFP30, SUPT5H, COQ8B, ITPKC, ENSG00000279407, AKT1S1, AC008750.5, ENSG00000228323, PTPRH, AC020922.4, ZNF8-ERVK3-1, ZNF8-DT, ZNF8,
ZNF324, MZF1, DNAJC27, DNAJC27-AS1, SOS1, AC010883.3, SRBD1, RHOQ, ATP6V1E2, FOXN2, LOC105374593, STON1-GTF2A1L, PCBP1-AS1, LINC01816, VAMP8, KDM3A, TMEM127, TXNDC9, EIF5B, CCDC138, ENSG00000233707, MAP3K2, MAP3K2-DT, IWS1, RND3,
PKP4, BAZ2B-AS1, LINC02478, METTL5, HNRNPA3, AC079305.3, MIR4444-1, UBE2E3, AC093639.3, CALCRL, NRP2, ENSG00000227946, ZFAND2B, SPEG, INHA, OBSL1, PTMA, GIGYF2, MGME1, AL157413.1, NANP, ZNF337-AS1, CPNE1, RBM12, AL031666.3,
AL161937.1, LINC01275, LOC105372686, ENSG00000124097, ENSG00000174403, ATP5PF, GABPA, AP001439.1, PAXBP1, EPCIP-AS1, SH3BGR, ENSG00000236519, PEX26, AC016027.1, ENSG00000288683, ARVCF, LINC02891, MORC2, TUG1, SLC25A17, A4GALT, TRABD, SYCE3, LOC124906209, LINC00852,
TMEM40, LYZL4, ENSG00000288703, FOXP1-AS1, MIR1284, RDUR, SLC35A5, ATG3, RPL34P9, SEMA5B, ENSG00000206417, ENSG00000288700, MBNL1-AS1, LINC00501, AC110992.1, TMEM41A, TMEM41A-DT, LPP, ENSG00000225742, PIGG, ZNF721, KIAA0232, ENSG00000251516, SLC34A2, SCFD2-AS1,
SDAD1, SEPTIN11, ENSG00000289586, METAP1, PLA2G12A, CAMK2D, SPRY1, MFSD8, ABHD18, ENSG00000145391, CLGN, RNF150, NOAZFP, LSM6, APELA, PALLD, ENSG00000229226, HPGD, ENSG00000251584, AC074194.1, ENSG00000249096, SLC25A4, LRRC14B, MARCHF6, MARCHF11-AS1,
AC025754.1, DNAJC21, ENSG00000261604, PIK3R1, CARTPT, CERT1, POLK, AGGF1, ENSG00000285000, AC009126.1, PJA2, NREP, YTHDC2, PPP2CA, ENSG00000270177, ENSG00000272772, UBE2B, ENSG00000273345, AC104116.1, ENSG00000249689, ANKHD1, ANKHD1-DT, ANKHD1-EIF4EBP3, FGF1, MYOZ3,
MAT2B, SQSTM1, TMEM14C, JARID2, ENSG00000289863, KIAA0319, H4C2, H2BC5, H4C8, ENSG00000289447, ABT1, DDX39B, DDX39B-AS1, SNORD84, ENSG00000289829, ZNF76, MEA1, SLC29A1, RPL36P10, EFHC1, PAQR8, RN7SK, ENSG00000218261, CYB5R4, LIN28B,
FOXO3, CD164, AL359711.2, AMD1, REV3L, TRAF3IP2-AS1, GJA1, HIVEP2, ENSG00000232618, ULBP1, ARID1B, QKI, PSMB1, SNX13, ENSG00000279048, LSM5, CDK13, ENSG00000259826, MIR4657, ENSG00000271064, ENSG00000289177, GTF2IRD1P1, GTF2I, MAGI2-AS3, DBF4,
SLC25A40, SLC25A13, KMT2E, ENSG00000239569, DNAJB9, THAP5, ENSG00000277583, ENSG00000273571, CREB3L2, CUL1, LMBR1, CLN8, KBTBD11-OT1, AC124067.1, LINC03042, ADAM9, RB1CC1, ENSG00000288818, AC087664.1, ENSG00000253879, AC084082.1, SGK3, ZFHX4-AS1, RALYL, RMDN1,
ENSG00000278914, YWHAZ, KLHL38, TG, ZFAT, ENSG00000232722, PLEC, ZNF250, SMARCA2, AK3, AL353151.2, CYP4F26P, DCAF10, FRMD3, MIR3910-1, MIR3910-2, ERCC6L2-AS1, ERCC6L2, TSTD2, AL732323.1, RAB14, GAPVD1, PKN3, AL353803.4, PLPP7,
CXorf58, APOO, ENSG00000270499, CHST7, TCEAL9, SNORA56, ENSG00000249606, CCNL2, MRPL20-AS1, KLHL21, PHF13, TARDBP, EXOSC10, ENSG00000230337, ENSG00000278852, MFN2, AL096840.2, PLEKHM2, SPEN, SPEN-AS1, EPHA2, MFAP2, AL049569.1, ALPL, RPL21P29,
ENSG00000283234, TRIM63, YTHDF2, ENSG00000289291, PEF1, ENSG00000235790, AC114488.3, KPNA6, ENSG00000254553, ZBTB8B, AK2, CAP1, RLF, ENSG00000287743, NFYC, FOXJ3, IPO13, ENSG00000288573, RPS8, AL592166.1, SNORD55, TESK2, ENSG00000288208, LRRC41, ENSG00000226133,
ENSG00000279096, SCP2, MIR4781, ACOT11, LOC101926907, NFIA, SLC35D1, SERBP1, TNNI3K, AC105271.1, USP33, CTBS, ENSG00000284882, CCN1, RN7SL583P, ABCD3, AC118469.2, CNN3, LINC02790, NDUFS5P2, LAMTOR5, LAMTOR5-AS1, LRIF1, AL360270.3, LOC101928718,
ST7L, CAPZA1, SLC16A1, ENSG00000226419, PTPN22, ENSG00000225650, WARS2-AS1, POLR3C, RNF115, POLR3GL, ANKRD34A, PRKAB2, ENSG00000180867, GJA5, GOLPH3L, MINDY1, CDC42SE1, MLLT11, GABPB2, CHTOP, ENSG00000271853, AL162258.2, GATAD2B, LOC101928059, SLC39A1,
AL358472.4, MIR190B, ATP8B2, PBXIP1, SHC1, THBS3, MTX1, CLK2, PRCC, AL590666.5, CD244, DEDD, UFC1, NDUFS2, FCRLB, ATF6, ATF6-DT, PBX1, TMCO1, ENSG00000224358, MPC2, DCAF6, ATP1B1, PRRC2C, RC3H1-DT,
LINC01686, APOBEC4, ENSG00000286600, LMOD1, ENSG00000228288, AC098934.4, ADIPOR1, BTG2, BTG2-DT, RPL21P19, RBBP5, LEMD1, ENSG00000259815, HHAT, ESRRG, GPATCH2, SPATA17, RRP15, TGFB2, ENSG00000232480, ZNF678, C1orf198, LOC105373170, LINC01354, ENSG00000226750,
COX20, HNRNPU, BX323046.1, DRC8, ZNF669, GDI2, ENSG00000289920, CDNF, HSPA14, MSANTD7, AL160291.1, SVIL, AL353600.1, CREM, EIF2AP4, SGMS1, ENSG00000226200, CISD1, IPMK, HNRNPH3, PBLD, PPA1, SYNPO2L, SEC24C, LOC124902453,
ZMIZ1, RPP30, RNU6-740P, TNKS2, TNKS2-DT, RRP12, GOT1, GOT1-DT, OGA, PPRC1, NFKB2, SUFU, ITPRIP, NHLRC2, DCLRE1A, EIF3A, ENSG00000289126, TIAL1, WDR11, WDR11-DT, NSMCE4A, PLEKHA1, PTPRE, BET1L, SIRT3,
PSMD13, KCNQ1, ENSG00000276105, ARFIP2, TIMM10B, ENSG00000283977, DENND2B, ZNF143, ZNF143-AS1, ADM, RNF141, IRAG1-AS1, CTR9, EIF4G2, USP47, AC124276.1, TSG101, ENSG00000289499, ENSG00000227160, CRY2, DGKZ, AC018410.2, CTNND1, ENSG00000197254, NXF1,
SLC25A45, ENSG00000277599, ENSG00000278050, ENSG00000289259, RNASEH2C, AP001107.5, RBM4, ARAP1-AS2, AP002761.2, P2RY6, SPCS2, XRRA1, CLNS1A, ENSG00000279295, PRCP, DDIAS, ANKRD42, ANKRD42-DT, EED, ENSG00000288809, ENDOD1, FDXACB1, ENSG00000258529, BCO2, AP002755.1,
RBM7, C11orf71, ENSG00000255663, ENSG00000254678, TAGLN, MIR4492, H2AX, HSPA8, AP000926.2, DDX25, PUS3, ENSG00000278215, APLP2, ADAMTS15, ENSG00000254842, ERC1, ENSG00000288984, ZNF384, ENSG00000289303, MLF2, SMIM10L1, AC134349.1, AC092828.1, LDHB, ENSG00000285854,
AC087239.1, RNU5F-4P, PRICKLE1, ENSG00000240759, ARID2, SCAF11, ENSG00000289046, SLC38A2-AS1, SLC38A4-AS1, AC008035.1, ENSG00000257906, HDAC7, CCNT1, DDX23, TMBIM6, DIP2B, KRT4, TNS2, MAP3K12, ENSG00000289965, ZC3H10, NACA, LLPH, LLPH-DT, CAND1,
CNOT2, PRANCR, RAB21, ATXN7L3B, ENSG00000257839, E2F7, MRPL42, AC010205.1, TXNRD1, CRY1, AC078929.1, ENSG00000256262, ATP2A2, ENSG00000289311, ANAPC7, MYL2, VHRT, SH2B3, RPL6, LOC105369998, DYNLL1, ANAPC5, DIABLO, ZCCHC8, ABCB9,
ARL6IP4, TMED2, ENSG00000247373, GTF2H3, EIF2B1, LOC105370047, ENSG00000279334, UBC, GLT1D1, TNFRSF19, SLC7A1, UBL3, HSPH1, SMAD9, ALG5, EXOSC8, KBTBD6, KBTBD6-DT, SLC25A30, ENSG00000251015, MED4, SPRYD7, ENSG00000288765, DNAJC3, DNAJC3-DT,
CLYBL, PCCA, COL4A2, COL4A1, COL4A2-AS1, ATP11A, ENSG00000274922, ADPRHL1, DCUN1D2, AL355075.3, TOX4, RAB2B, DAD1, LRP10, ENSG00000259132, SDR39U1, ENSG00000258744, PRKD1, G2E3, RNU6-7, AL161665.2, EAPP, ENSG00000279423, SRP54, ENSG00000258704,
ENSG00000214900, MAPK1IP1L, AP5M1, EXOC5, CHURC1-FNTB, CHURC1, GPHN, ZFP36L1, AC004817.5, COQ6, FAM161B, NPC2, AF111167.1, VASH1, IRF2BPL, AC007686.3, AC007686.2, SEL1L, PTPN21, ASB2, RTL1, EIF5, ENSG00000291313, BAG5, COA8,
ENSG00000256500, SNORD116-24, AC022613.2, MTMR10, INAFM2, RNA5SP392, VPS18, INO80, MGA, MAPDA, LCMT2, SPG11, ENSG00000278513, RNF111, FAM81A, TPM1, LACTB, FBXL22, SNX1, MIR1272, DENND4A, SMAD3, AC027088.5, ENSG00000245750, ENSG00000259781,
STRA6, ENSG00000260103, AC012435.3, EDC3, HMG20A, ADAMTS7P3, DNAJA4-DT, EFL1, ENSG00000289704, FSD2, WHAMM, BNC1, PDE8A, ABHD2, AC013565.3, RNU7-195P, NGRN, ENSG00000275674, ENSG00000272888, CHD2, MIR3175, ENSG00000287191, TTC23, LRRC28, MEF2A,
LINS1, ASB7, PRR35, ANTKMT, RNPS1, ENSG00000260778, ZNF263, HMOX2, NMRAL1, UBN1, GLYR1, HAPSTR1, AC109597.2, ERI2, DCUN1D3, SMG1P3, ENSG00000291073, USP31, AC016597.2, SPNS1, ENSG00000261067, CDIPT, CDIPTOSP, AC120114.2, TAOK2,
ZNF768, ENSG00000278922, BCL7C, MIR762, AC135048.2, HDIP1, AC026470.2, N4BP1, ENSG00000289119, CHD9, RPGRIP1L, ENSG00000245694, OGFOD1, NUDT21, RNU6-103P, CNOT1, ENSG00000260658, ENSG00000246898, RIPOR1, NFAT5, MIR1538, ENSG00000280152, ENSG00000291051, CMC2, CENPN,
ENSG00000286221, MLYCD, LINC02139, COX4I1, EMC8, ANKRD11, ANKRD11-AS2, TCF25, AC090617.1, AC087292.1, NEURL4, ENSG00000224647, KCTD11, MFSD6L, COX10, SNORD49A, COPS3, GID4, ATPAF2, SMCR8, TOP3A, SLC5A10, WSB1, MIR4522, GOSR1,
PSMD11, AC005899.8, ENSG00000263435, GGNBP2, NKIRAS2, DNAJC7, STAT3, MLX, DUSP3, HEXIM1, AC142472.1, HEXIM2-AS2, ATP5MC1, COX11, STXBP4, ENSG00000285930, SUPT4H1, RNF43, ENSG00000285897, PRR11, SKA2, VMP1, PTRH2, TUBD1, RPS6KB1,
PSMD12, RPL38, SMIM5, WBP2, SNORD1B, SEC14L1, SNHG20, SCARNA16, MIR6516, SEPTIN9, ENSG00000267737, SOCS3, SOCS3-DT, USP36, ENSG00000289182, HGS, ARL16, AC139530.3, P4HB, NARF, NARF-AS2, EMILIN2, ENSG00000289061, ENSG00000265907, ENSG00000266397,
AP005202.1, PPP4R1, AP005131.3, LDLRAD4, MIR1-2, ENSG00000266283, FHOD3, PIAS2, KATNAL2, SNORD58A, RPL17-C18orf32, RPL17, SNORD58B, CXXC1, WDR7, ZNF532, TIMM21, FBXO15, CBARP, ENSG00000267778, REXO1, GADD45B, APBA3, HDGFL2, AC011498.1,
ENSG00000289543, RFX2-AS1, SLC25A23, ZNF561-AS1, FBXL12, ZNF627, ZNF823, ZNF439, WDR83OS, ENSG00000269590, AC018761.3, JUNB, STX10, IER2, ENSG00000141858, HACL2, BRD4, MYO9B, HAUS8, SLC27A1, MIR3188, ZNF431, LINC00906, AC020910.5, HSPB6,
ZNF570, ZNF569, ZNF540, ZNF571, PSMD8, HNRNPUL1, EXOSC5, BCKDHA, B3GNT8, XRCC1, PINLYP, L34079.3, NAPA, TBC1D17, NR1H2, PPP2R1A, ZNF331, MBOAT7, TSEN34, PPP1R12C, DNAAF3-AS1, DNAAF3, LOC124904795, AC010327.5, PPP6R1,
UBE2S, ZNF524, FIZ1, ZNF17, ZNF416, ZNF587B, ZNF606, ZNF606-AS1, AC019118.2, ID2, AC104794.5, NOL10, RN7SL832P, TTC32, ENSG00000271991, SF3B6, FAM228B, ASXL2, TMEM214, OST4, TRIM54, RASGRP3, TMEM178A, MCFD2, FBXO11,
ENSG00000214602, PPP4R3B-DT, PPP4R3B, LOC107985767, ENSG00000289855, LOC105369167, MEIS1, LINC02831, SMANTIS, PCBP1, MCEE, MPHOSPH10, MRPL53, GGCX, RPIA, EIF2AK3, VWA3B, CNOT11, RNF149, NPHP1, SLC35F5, CLASP1, NIFK-AS1, LIMS2, R3HDM1

Transcription factor: TBX5 (T-box transcription factor 5)
